Organism: Homo sapiens
Source: ChEA3 tissue library, prostate
Content: genes co-expressed with the factor in samples of this tissue

Co-expressed genes (300):
ZNF816, PARG, FAM91A1, OBI1, SLC30A5, RP11-618P13.1, BMS1, RP11-611O2.3, C3orf38, ZNF28, ZNF57, ZNF256, ALG10, ZNF322, RP11-27I1.4, CTD-2331H12.8, ZNF137P, SYNJ2BP-COX16, ZNF550, SCAMP1, PPP1R2, MRPL46, ZNF805, MNAT1, DUXAP8,
ZNF267, RP11-453E17.3, CSNK1G1, C21orf91, ZNF816-ZNF321P, HSPA14, PRPF18, GS1-114I9.3, YTHDF3, RP11-104G3.2, ZFP90, DPY19L4, MRPS31P4, AC093724.2, ANKRD18CP, RP11-17M15.2, SMURF2P1, TP53TG3D, RP11-145E5.5, SPTLC1P1, IMPA1P1, RP11-340E6.1, RP11-77K12.5, VMA12, RP11-111F5.5,
MRPS31, BMS1P7, RP11-123K3.4, AC092835.2, PRIM2, AP000304.12, ANKRD62P1, TBC1D26, ANKFN1, MIPEPP3, LRRC37A15P, RP11-369J21.13, CASP8AP2, RP11-727A23.1, CTD-2547E10.6, RP11-73B2.6, ZNF304, ESRRAP2, TEX21P, ZCCHC18, ZNF174, RP11-15H20.8, FAM91A3P, TCP10L, LINC00674,
IQCH, SIGLEC22P, ZNF17, CR848007.2, ENDOU, AC004381.8, AC010642.2, AP002884.2, API5, TSSK2, PAIP2, BCRP7, FBP2, TEX12, ZNF525, BPIFB9P, RP11-81A22.5, KRT18P4, XX-FW81066F1.2, OR6E1P, RP11-605P22.1, EEF1DP2, CSH2, CTD-2285G11.1, ALPI,
KLF17P2, RP11-407P15.1, MRPL35P3, REG3A, RP11-215A19.2, LINC03124, CTD-2313N18.7, RP11-343C2.7, RP5-937E21.8, AC025263.3, PPP1R2P1, NME2P1, RPSAP41, ZBTB45P1, SLC25A51, RP11-433C9.3, CSH1, RP11-23J9.6, RP11-15B24.3, PARP4P3, GLUD1P6, FAM86FP, DEFB131A, FAM187B2P, RP11-141C7.5,
SMIM2, TSTD3P, PGA5, RBMY2BP, AC005779.2, RAB40AL, RP11-192I24.1, DEFB109B, RP11-403P17.5, REP15, CTXN2, AC007228.8, IGKJ2, RP11-50E11.2, RP11-586K12.13, WFIKKN2, RP11-64D22.5, BMS1P21, RP11-536C10.20, RP11-1221G12.2, AC073135.8, CICP6, RP11-214K3.25, RP4-614O4.11, AC023908.1,
AC055876.1, RP4-809F18.1, AC018804.6, RP1-172N19.1, RP11-506K19.1, ZNF468, OR8T1P, OR2C3, RP11-157L3.6, PTCHD3P1, CLDN34, SNAPC5, AC090774.2, CFAP47, RP11-382B18.5, BMS1P4, FIGNL2, FAM74A3, RP11-402G3.5, RPL23AP51, RP11-844P9.2, RP11-697N18.3, RP11-303G3.6, RP11-795F19.5, GOLGA8M,
GOLGA2P2Y, DEFB109D, CWC15, AP005242.1, PFN1P3, RP13-210D15.4, RP11-100G15.10, RP11-481L19.3, MOXD2P, TMEM247, SIGLEC6, LDC1P, RP13-228J13.10, RP11-23J9.7, CTD-2649C14.1, PPP1R2P4, RP11-474N8.9, UCHL3, RP11-403I13.4, RP11-536C10.12, RP11-55J15.2, GS1-259H13.13, IL21, RHOXF1P1, GS1-124K5.8,
NRN1L, RP11-756A22.7, SAA2-SAA4, VPS11, ATXN3L, CICP4, AC093063.2, GS1-600G8.4, ATE1OSP, RP11-342A23.1, RP11-343C2.9, UGT2A3, FAM238A, LGALS17A, NPM1P23, TCAF2P1, HSFY2, KLRA1P, TRGV1, RP11-402G3.3, DASS-23B5.1, RP11-403F21.4, FAM86KP, CYP4A26P, C5orf67,
CSPG4P5, RPS4XP16, C3orf85, GCSHP3, ANTXRLP1, LA16C-60G3.6, ENPP7P7, TDH, RP13-210D15.9, KIZ, RP11-98L5.5, PIK3R6, RP11-508N22.9, WDR89, CTC-459F4.6, OR5BT1P, TSSK1B, ZNF420, RCL1, ARSLP1, ENPP7P3, RP11-346J10.2, DRICH1, RP11-885B4.2, IGKJ1,
RP11-404P21.9, MTTP, RP11-727A23.8, RP11-330M2.4, ADGRG3, DCP1A, PKD1L3, UBE2Q2P6, PTP4A1P6, RP13-33H18.1, MRPL42P4, ULK4P1, BMS1P3, LGALS9DP, SPOPL, AL365273.1, RP11-193F5.4, ZNF823, TRGV5, RAB28P5, C16orf46, ZNF705A, UBE2Q2P11, RP11-236F9.2, AC011043.2,
AC011841.1, CTD-2666L21.1, IFNG, ULK4P2, SMIM10L2B, PYY2, CD99P1, RP11-212P7.1, IDI2, INHCAP, CHST4, HCG27, CCDC175, OR9K1P, AC016582.2, GPR79P, RP1-37E16.12, DFFBP1, KRT8P47, GOLGA8O, H2BC18, LA16C-306E5.2, KCNE5, ZKSCAN2, RFPL1

Transcription factor: ZNF845 (zinc finger protein 845)
